microRNA set: response to cobalt ion (GO:0032025)
Species: Rattus norvegicus
Database: miEAA, GO Annotations indirect mature

microRNAs (3):
rno-miR-433-3p, rno-miR-133a-3p, rno-miR-206-3p
